Organism: Homo sapiens
Source: TFLink, small-scale evidence

Targets (229):
- MXI1: inferred by curator [TRED]; PMID 17202159
- PIK3R5: inferred by curator [TRED]; PMID 17202159
- CDT1: inferred by curator [TFactS_via_DoRothea]; PMID 22761861, 14990995
- USP1: inferred by curator [TRED]; PMID 17202159
- MRPS6: inferred by curator [TRED]; PMID 17202159
- GMNN (geminin DNA replication inhibitor): inferred by curator [TFactS_via_DoRothea]; PMID 22761861, 14990995
- MRPL3 (mitochondrial ribosomal protein L3): inferred by curator [TRED]; PMID 17202159
- MCM10: chromatin immunoprecipitation assay, inferred by curator [GTRD, TFactS_via_DoRothea]; PMID 22761861, 15195143, 27924024
- PRAG1: inferred by curator [TRED]; PMID 17202159
- DNAAF2: inferred by curator [TRED]; PMID 17202159
- TAF11: inferred by curator [TRED]; PMID 17202159
- TIGD3: inferred by curator [TRED]; PMID 17202159
- MOB3B: inferred by curator [TRED]; PMID 17202159
- DTX1: inferred by curator [TRED]; PMID 17202159
- TMED4: inferred by curator [TRED]; PMID 17202159
- VPS11: inferred by curator [TRED]; PMID 17202159
- ASB14: inferred by curator [TRED]; PMID 17202159
- TGFB2: inferred by curator [TRED]; PMID 17202159
- ITPRID2: inferred by curator [TRED]; PMID 17202159
- BCL9L: inferred by curator [TRED]; PMID 17202159
- IQCK: chromatin immunoprecipitation assay, inferred by curator [GTRD, TRED]; PMID 27924024, 17202159
- POLR3A: chromatin immunoprecipitation assay, inferred by curator [GTRD, TRED]; PMID 27924024, 17202159
- LINGO2: inferred by curator [TRED]; PMID 17202159
- CELF1: inferred by curator [TRED]; PMID 17202159
- CCND3: inferred by curator [TFactS_via_DoRothea]; PMID 22761861, 12611887
- LBR (lamin B receptor): chromatin immunoprecipitation assay, inferred by curator [GTRD, TRED]; PMID 27924024, 17202159
- MOSPD3: inferred by curator [TRED]; PMID 17202159
- TAF5L: inferred by curator [TRED]; PMID 17202159
- SCN8A: inferred by curator [TRED]; PMID 17202159
- FBXO43: inferred by curator [TFactS_via_DoRothea]; PMID 22761861, 18439978
- RAD51: inferred by curator [TRED]; PMID 17202159
- MYCN: chromatin immunoprecipitation assay, inferred by curator [HTRI, TFactS_via_DoRothea]; PMID 22761861, 22900683, 12438307
- DOCK9: inferred by curator [TRED]; PMID 17202159
- TOPBP1: chromatin immunoprecipitation assay, inferred by curator [GTRD, TFactS_via_DoRothea]; PMID 22761861, 15195143, 27924024
- EPM2A (EPM2A glucan phosphatase, laforin): inferred by curator [TRED]; PMID 17202159
- C21orf58: inferred by curator [TRED]; PMID 17202159
- CDC6: chromatin immunoprecipitation assay, inferred by curator [GTRD, TFactS_via_DoRothea]; PMID 12411495, 22761861, 27924024
- CDC45: inferred by curator [TRED]; PMID 17202159
- PCSK6: inferred by curator [TFactS_via_DoRothea]; PMID 17825503, 22761861
- ARID3B: inferred by curator [TRED]; PMID 17202159
- SOHLH2: inferred by curator [TRED]; PMID 17202159
- E2F1: inferred by curator [TFactS_via_DoRothea]; PMID 7958836, 22761861
- TP53BP2 (tumor protein p53 binding protein 2): inferred by curator [TFactS_via_DoRothea]; PMID 15592436, 22761861, 15731768
- PURB: chromatin immunoprecipitation assay, inferred by curator [GTRD, TRED]; PMID 27924024, 17202159
- MYC: inferred by curator [FANTOM4_via_DoRothEA]; PMID 11279041, 20211142
- SNTB2: inferred by curator [TRED]; PMID 17202159
- TNS3: inferred by curator [TRED]; PMID 17202159
- FBXO5: chromatin immunoprecipitation assay, inferred by curator [GTRD, TFactS_via_DoRothea]; PMID 22761861, 18439978, 27924024
- TRAPPC4: chromatin immunoprecipitation assay, inferred by curator [GTRD, TRED]; PMID 27924024, 17202159
- MFSD6L: inferred by curator [TRED]; PMID 17202159
- CCP110 (centriolar coiled-coil protein 110): inferred by curator [TRED]; PMID 17202159
- RTP4: inferred by curator [TRED]; PMID 17202159
- PITX2: chromatin immunoprecipitation assay, inferred by curator [GTRD, TRED]; PMID 27924024, 17202159
- SLC15A1: inferred by curator [TRED]; PMID 17202159
- ACSL1: inferred by curator [TRED]; PMID 17202159
- CIMIP1: inferred by curator [TRED]; PMID 17202159
- H4C1;H4C2;H4C3;H4C4;H4C5;H4C6;H4C8;H4C9;H4C11;H4C12;H4C13;H4C14;H4C15;H4-16: chromatin immunoprecipitation assay, inferred by curator [GTRD, TRED]; PMID 27924024, 17202159
- PLK4 (polo like kinase 4): inferred by curator [TFactS_via_DoRothea]; PMID 22761861, 18439978
- ACTR6: inferred by curator [TRED]; PMID 17202159
- MEMO1: inferred by curator [TRED]; PMID 17202159
- TMUB2: chromatin immunoprecipitation assay, inferred by curator [GTRD, TRED]; PMID 27924024, 17202159
- CDKN2C: chromatin immunoprecipitation assay, inferred by curator [GTRD, TRED]; PMID 27924024, 17202159
- NPAT: chromatin immunoprecipitation assay, inferred by curator [GTRD, TFactS_via_DoRothea]; PMID 22761861, 12665581, 27924024
- SUZ12: inferred by curator [TRED]; PMID 17202159
- NPEPL1: inferred by curator [TRED]; PMID 17202159
- ASB9: inferred by curator [TRED]; PMID 17202159
- STXBP1: chromatin immunoprecipitation assay, inferred by curator [GTRD, TRED]; PMID 27924024, 17202159
- CCDC33: inferred by curator [TRED]; PMID 17202159
- UBP1 (upstream binding protein 1): inferred by curator [TRED]; PMID 17202159
- ZNF614: inferred by curator [TRED]; PMID 17202159
- MKX: inferred by curator [TRED]; PMID 17202159
- PDC: inferred by curator [TRED]; PMID 17202159
- DCTN3: inferred by curator [TRED]; PMID 17202159
- UBL7: chromatin immunoprecipitation assay, inferred by curator [GTRD, TRED]; PMID 27924024, 17202159
- MMUT: chromatin immunoprecipitation assay, inferred by curator [GTRD, TRED]; PMID 27924024, 17202159
- CDKN2A: inferred by curator [TFactS_via_DoRothea]; PMID 11883935, 22761861
- WRAP73: inferred by curator [TRED]; PMID 17202159
- GNAS: inferred by curator [TRED]; PMID 17202159
- TUBA4A (tubulin alpha 4a): inferred by curator [TRED]; PMID 17202159
- RDH16: inferred by curator [TRED]; PMID 17202159
- ZNF543: inferred by curator [TRED]; PMID 17202159
- CDCA7: inferred by curator [TFactS_via_DoRothea]; PMID 16580749, 22761861
- LYPLAL1 (lysophospholipase like 1): inferred by curator [TRED]; PMID 17202159
- ENAH: chromatin immunoprecipitation assay, inferred by curator [GTRD, TRED]; PMID 27924024, 17202159
- MCM6 (minichromosome maintenance complex component 6): chromatin immunoprecipitation assay, inferred by curator [GTRD, TFactS_via_DoRothea]; PMID 22761861, 10327050, 27924024
- ST6GAL1: inferred by curator [TRED]; PMID 17202159
- DPH5: inferred by curator [TRED]; PMID 17202159
- DPF2: inferred by curator [TRED]; PMID 17202159
- CBLN1: inferred by curator [TRED]; PMID 17202159
- PEF1: chromatin immunoprecipitation assay, inferred by curator [GTRD, TRED]; PMID 27924024, 17202159
- MCM5: chromatin immunoprecipitation assay, inferred by curator [GTRD, TFactS_via_DoRothea]; PMID 22761861, 10327050, 27924024
- PALD1: inferred by curator [TRED]; PMID 17202159
- CD320: chromatin immunoprecipitation assay, inferred by curator [GTRD, TRED]; PMID 27924024, 17202159
- YIPF1: inferred by curator [TRED]; PMID 17202159
- DCAF7: inferred by curator [TRED]; PMID 17202159
- PRKACA (protein kinase cAMP-activated catalytic subunit alpha): inferred by curator [TRED]; PMID 17202159
- BKGD: inferred by curator [TRED]; PMID 17202159
- SCML1: inferred by curator [TRED]; PMID 17202159
- SALL1: inferred by curator [TRED]; PMID 17202159
- BECN1: chromatin immunoprecipitation assay, inferred by curator [GTRD, TRED]; PMID 27924024, 17202159
- PAPPA: inferred by curator [TRED]; PMID 17202159
- GRIA4: inferred by curator [TRED]; PMID 17202159
- CLIP1: chromatin immunoprecipitation assay, inferred by curator [GTRD, TRED]; PMID 27924024, 17202159
- LRP3: inferred by curator [TRED]; PMID 17202159
- BRD2: inferred by curator [TRED]; PMID 17202159
- NOL9 (nucleolar protein 9): inferred by curator [TRED]; PMID 17202159
- SERPINE1: inferred by curator [TRED]; PMID 17202159
- FOXO1: inferred by curator [TFactS_via_DoRothea]; PMID 17482685, 22761861
- ZCCHC8: chromatin immunoprecipitation assay, inferred by curator [GTRD, TRED]; PMID 27924024, 17202159
- LPGAT1: inferred by curator [TRED]; PMID 17202159
- AOC2: inferred by curator [TRED]; PMID 17202159
- VPS4A: inferred by curator [TRED]; PMID 17202159
- KIAA0586: inferred by curator [TRED]; PMID 17202159
- STXBP5L (syntaxin binding protein 5L): inferred by curator [TRED]; PMID 17202159
- MAP3K5: chromatin immunoprecipitation assay, electrophoretic mobility shift assay, inferred by curator [HTRI, TFactS_via_DoRothea, TRRUST]; PMID 22761861, 29087512, 22900683, 16512785
- ERH: chromatin immunoprecipitation assay, inferred by curator [GTRD, TRED]; PMID 27924024, 17202159
- FIZ1: chromatin immunoprecipitation assay, inferred by curator [GTRD, TRED]; PMID 27924024, 17202159
- BLVRA: inferred by curator [TRED]; PMID 17202159
- ASF1B: chromatin immunoprecipitation assay, inferred by curator [GTRD, TFactS_via_DoRothea]; PMID 22761861, 17328667, 27924024
- MAPRE1 (microtubule associated protein RP/EB family member 1): inferred by curator [TRED]; PMID 17202159
- NAIP: inferred by curator [TRED]; PMID 17202159
- DELEC1: inferred by curator [TRED]; PMID 17202159
- C1S: inferred by curator [TRED]; PMID 17202159
- TRPM2: inferred by curator [TRED]; PMID 17202159
- P2RY2: inferred by curator [TRED]; PMID 17202159
- PLK3: inferred by curator [TFactS_via_DoRothea]; PMID 22761861, 18439978
- TAF1C: inferred by curator [TRED]; PMID 17202159
- MAGOH: inferred by curator [TRED]; PMID 17202159
- TH: inferred by curator [TRED]; PMID 17202159
- NDUFAB1: inferred by curator [TRED]; PMID 17202159
- SLC75A1: inferred by curator [TRED]; PMID 17202159
- TSPY2: inferred by curator [TRED]; PMID 17202159
- MCM7 (minichromosome maintenance complex component 7): chromatin immunoprecipitation assay, inferred by curator [GTRD, TFactS_via_DoRothea]; PMID 22761861, 27924024, 14990995
- AGPAT4: inferred by curator [TRED]; PMID 17202159
- NEK2: inferred by curator [TRED]; PMID 17202159
- PLAU: inferred by curator [TRED]; PMID 17202159
- SLC2A13: inferred by curator [TRED]; PMID 17202159
- MYL12B: inferred by curator [TRED]; PMID 17202159
- MPPED2 (metallophosphoesterase domain containing 2): inferred by curator [TRED]; PMID 17202159
- CDCA3: inferred by curator [TRED]; PMID 17202159
- EIF3A (eukaryotic translation initiation factor 3 subunit A): inferred by curator [TRED]; PMID 17202159
- PLAUR: inferred by curator [TRED]; PMID 17202159
- TP73: inferred by curator [TRED]; PMID 17202159
- CACUL1: inferred by curator [TRED]; PMID 17202159
- N4BP2L1 (NEDD4 binding protein 2 like 1): inferred by curator [TRED]; PMID 17202159
- HESX1: inferred by curator [TRED]; PMID 17202159
- RPS6KB1: inferred by curator [TRED]; PMID 17202159
- MED17: chromatin immunoprecipitation assay, inferred by curator [GTRD, TRED]; PMID 27924024, 17202159
- VPS35L: inferred by curator [TRED]; PMID 17202159
- NT5DC3: inferred by curator [TRED]; PMID 17202159
- RTN4: inferred by curator [TRED]; PMID 17202159
- PPM1J (protein phosphatase, Mg2+/Mn2+ dependent 1J): inferred by curator [TRED]; PMID 17202159
- MBD5: inferred by curator [TRED]; PMID 17202159
- NOP14: inferred by curator [TRED]; PMID 17202159
- GATA3: inferred by curator [TRED]; PMID 17202159
- BTBD7: inferred by curator [TRED]; PMID 17202159
- OAT: inferred by curator [TRED]; PMID 17202159
- SSTR1: inferred by curator [TRED]; PMID 17202159
- AOC3: inferred by curator [TRED]; PMID 17202159
- PKD1L1: inferred by curator [TRED]; PMID 17202159
- H2AC18;H2AC19: inferred by curator [TRED]; PMID 17202159
- CUX1: inferred by curator [TRRUST]; PMID 18347061, 29087512
- TNFRSF10A: chromatin immunoprecipitation assay, inferred by curator [GTRD, TRED]; PMID 27924024, 17202159
- ZNF616: inferred by curator [TRED]; PMID 17202159
- NDUFA7: inferred by curator [TRED]; PMID 17202159
- ELOVL6: inferred by curator [TRED]; PMID 17202159
- H2AZ1: inferred by curator [TRED]; PMID 17202159
- RAP1GAP: inferred by curator [TRED]; PMID 17202159
- NDC1: chromatin immunoprecipitation assay, inferred by curator [GTRD, TRED]; PMID 27924024, 17202159
- KCNG4: inferred by curator [TRED]; PMID 17202159
- LRSAM1: inferred by curator [TRED]; PMID 17202159
- PLK1: inferred by curator [TFactS_via_DoRothea]; PMID 22761861, 18439978
- NIP7: inferred by curator [TRED]; PMID 17202159
- PPP1R3E: inferred by curator [TRED]; PMID 17202159
- H2BC13: inferred by curator [TRED]; PMID 17202159
- EXT2 (exostosin glycosyltransferase 2): inferred by curator [TRED]; PMID 17202159
- RTP1: inferred by curator [TRED]; PMID 17202159
- AMDHD1: inferred by curator [TRED]; PMID 17202159
- ZFC3H1: inferred by curator [TRED]; PMID 17202159
- ATG16L2: inferred by curator [TRED]; PMID 17202159
- MYL12A: chromatin immunoprecipitation assay, inferred by curator [GTRD, TRED]; PMID 27924024, 17202159
- PRRG3: inferred by curator [TRED]; PMID 17202159
- DCLK1: inferred by curator [TRED]; PMID 17202159
- CBLIF: inferred by curator [TRED]; PMID 17202159
- AMPD3: inferred by curator [TRED]; PMID 17202159
- UTRN: inferred by curator [TRED]; PMID 17202159
- VMP1: inferred by curator [TRED]; PMID 17202159
- GTF2E1: inferred by curator [TRED]; PMID 17202159
- CZIB: inferred by curator [TRED]; PMID 17202159
- CDCA4: inferred by curator [TFactS_via_DoRothea]; PMID 16984923, 22761861
- PPP1R13B: inferred by curator [TFactS_via_DoRothea]; PMID 22761861, 15731768
- C9orf72: inferred by curator [TRED]; PMID 17202159
- ARL6IP5: inferred by curator [TRED]; PMID 17202159
- CLASP2: inferred by curator [TRED]; PMID 17202159
- TNFRSF10D (TNF receptor superfamily member 10d): inferred by curator [TRED]; PMID 17202159
- GCHFR: chromatin immunoprecipitation assay, inferred by curator [GTRD, TRED]; PMID 27924024, 17202159
- CASR: inferred by curator [TRED]; PMID 17202159
- IGFBP3: inferred by curator [TRED]; PMID 17202159
- TERT: inferred by curator [TFactS_via_DoRothea]; PMID 22761861, 12368233
- PTGS2: inferred by curator [TRED]; PMID 17202159
- CLTC: inferred by curator [TRED]; PMID 17202159
- POLE2: inferred by curator [TRED]; PMID 17202159
- KNSTRN: inferred by curator [TRED]; PMID 17202159
- SLC2A3: inferred by curator [TRED]; PMID 17202159
- ZNF292: inferred by curator [TRED]; PMID 17202159
- ODAD2: inferred by curator [TRED]; PMID 17202159
- PRDM1: inferred by curator [TRED]; PMID 17202159
- ADAMTS14: inferred by curator [TRED]; PMID 17202159
- ADD3: inferred by curator [TRED]; PMID 17202159
- POLE3: chromatin immunoprecipitation assay, inferred by curator [GTRD, TFactS_via_DoRothea]; PMID 22761861, 27924024, 16403426
- ABCB10: inferred by curator [TRED]; PMID 17202159
- PHLDB1: inferred by curator [TRED]; PMID 17202159
- SSR4: inferred by curator [TRED]; PMID 17202159
- PROKR1: inferred by curator [TRED]; PMID 17202159
- MPST (mercaptopyruvate sulfurtransferase): inferred by curator [TRED]; PMID 17202159
- N4BP1: inferred by curator [TRED]; PMID 17202159
- KCNC4: inferred by curator [TRED]; PMID 17202159
- KRT82 (keratin 82): inferred by curator [TRED]; PMID 17202159
- PCOLCE: inferred by curator [TRED]; PMID 17202159
- DYNC2H1: inferred by curator [TRED]; PMID 17202159
- PALB2: inferred by curator [TRED]; PMID 17202159
- SCYL2 (SCY1 like pseudokinase 2): inferred by curator [TRED]; PMID 17202159
- BIK: inferred by curator [TRED]; PMID 17202159
- OAS2: inferred by curator [TRED]; PMID 17202159
- ARHGAP36 (Rho GTPase activating protein 36): inferred by curator [TRED]; PMID 17202159
- IL17RD: inferred by curator [TRED]; PMID 17202159
- PFDN5: inferred by curator [TRED]; PMID 17202159
- TYW2: inferred by curator [TRED]; PMID 17202159
- ACCS (1-aminocyclopropane-1-carboxylate synthase homolog (inactive)): chromatin immunoprecipitation assay, inferred by curator [GTRD, TRED]; PMID 27924024, 17202159

Transcription factor: E2F2 (E2F transcription factor 2)
